Organism: Canis lupus familiaris
Source: Gene Ontology annotations
Aspect: biological process
Evidence codes: IBA biological aspect of ancestor; IEA electronic annotation

Genes annotated directly (4):
- ACSBG2 (acyl-CoA synthetase bubblegum family member 2): involved in, IBA
- ASAH2 (N-acylsphingosine amidohydrolase 2): involved in, IBA; IEA
- ACSBG1 (acyl-CoA synthetase bubblegum family member 1): involved in, IBA
- LTC4S (leukotriene C4 synthase): involved in, IEA

Further genes annotated to more specific terms (5):
ACOT7, ALOX12B, ALOX15, ALOX5, ALOXE3

GO term: long-chain fatty acid biosynthetic process
The chemical reactions and pathways resulting in the formation of a long-chain fatty acid. A long-chain fatty acid has an aliphatic tail containing 13 to 22 carbons.
Identifier: GO:0042759
Synonyms: long-chain fatty acid anabolism; long-chain fatty acid biosynthesis; long-chain fatty acid formation; long-chain fatty acid synthesis
Parent terms: is a long-chain fatty acid metabolic process; is a fatty acid biosynthetic process
Child terms with annotated genes: hepoxilin biosynthetic process (2); palmitic acid biosynthetic process (1); leukotriene A4 biosynthetic process (1); lipoxin A4 biosynthetic process (1)
